distal myopathy
Mus musculus, Alliance of Genome Resources disease annotations

A muscular dystrophy that is characterized by predominant weakness and atrophy beginning in the feet and/or hands.

Identifier: DOID:11720
Synonyms: distal muscle weakness; distal muscular dystrophies; distal muscular dystrophy; distal myopathy, early-onset, autosomal dominant; distal myopathy, late hereditary; distal myopathy, Markesbery Griggs type
Parent terms: is a muscular dystrophy
Child terms with annotated genes: amyotrophic lateral sclerosis type 21 (1); distal myopathy 1 (1); Miyoshi muscular dystrophy (2); GNE myopathy (1); distal myopathy with rimmed vacuoles (1); tibial muscular dystrophy (1); distal myopathy with anterior tibial onset (1); myofibrillar myopathy 9 (1); distal myopathy 3 (1); distal myopathy 4 (3); distal myopathy Tateyama type (1); spinal muscular atrophy with progressive myoclonic epilepsy (1)
Evidence codes: IEA electronic annotation; TAS traceable author statement

Associated genes (13):
- Dnajb4 (DnaJ heat shock protein family (Hsp40) member B4): implicated, TAS (Dnajb4<em1Sngi>) PMID:36512060; TAS (Dnajb4<em2Sngi>) PMID:36512060
- Myh2 (myosin, heavy polypeptide 2, skeletal muscle, adult): implicated via orthology, IEA based on Mhc (Dme)
- Myh3 (myosin, heavy polypeptide 3, skeletal muscle, embryonic): implicated via orthology, IEA based on Mhc (Dme)
- Myh7 (myosin, heavy polypeptide 7, cardiac muscle, beta): implicated via orthology, IEA based on Mhc (Dme)
- Myh6 (myosin, heavy polypeptide 6, cardiac muscle, alpha): implicated via orthology, IEA based on Mhc (Dme)
- Myh15 (myosin, heavy chain 15): implicated via orthology, IEA based on Mhc (Dme)
- Myh13 (myosin, heavy polypeptide 13, skeletal muscle): implicated via orthology, IEA based on Mhc (Dme)
- Myh1 (myosin, heavy polypeptide 1, skeletal muscle, adult): implicated via orthology, IEA based on Mhc (Dme)
- Myh4 (myosin, heavy polypeptide 4, skeletal muscle): implicated via orthology, IEA based on Mhc (Dme)
- Dysf (dysferlin): implicated, TAS (Dysf<prmd>) PMID:15254015; TAS (Dysf<im>) PMID:10508505; TAS (Dysf<tm1Kcam>) PMID:12736685; 1 more
- Myh8 (myosin, heavy polypeptide 8, skeletal muscle, perinatal): implicated via orthology, IEA based on Mhc (Dme)
- Myh7b (myosin, heavy chain 7B, cardiac muscle, beta): implicated via orthology, IEA based on Mhc (Dme)
- Ldb3 (LIM domain binding 3): implicated via orthology, IEA based on LDB3 (Hsa)

Further genes annotated to more specific terms (11):
Sqstm1, Flna, Asah1, Ano5, Gne, Ttn, Cav3, Hnrnpa1, Flnb, Flnc, Matr3
